Organism: Homo sapiens
Source: DisGeNET, all sources
Class: Disease or Syndrome

Score 0.3 or more (16):
- AGER (advanced glycosylation end-product specific receptor)
- CACNA2D1 (calcium voltage-gated channel auxiliary subunit alpha2delta 1)
- CYP17A1 (cytochrome P450 family 17 subfamily A member 1)
- GFRA1 (GDNF family receptor alpha 1)
- GRM5 (glutamate metabotropic receptor 5)
- HMGB1 (high mobility group box 1)
- HTR2C (5-hydroxytryptamine receptor 2C)
- NTRK1 (neurotrophic receptor tyrosine kinase 1)
- OPRM1 (opioid receptor mu 1)
- PRKG1 (protein kinase cGMP-dependent 1)
- SCN9A (sodium voltage-gated channel alpha subunit 9)
- SCN10A (sodium voltage-gated channel alpha subunit 10)
- TAC1 (tachykinin precursor 1)
- TNF (tumor necrosis factor)
- CXCR4 (C-X-C motif chemokine receptor 4)
- GAL (galanin and GMAP prepropeptide)

Disease: Neuralgia, Perineal
UMLS: C0423711
